Organism: Mus musculus
Source: MSigDB 2026.2.Mm, GO molecular function

Members (5):
Slc39a10, Ptpa, Cd33, Siglech, Igfbp3

Gene set: GOMF_PROTEIN_TYROSINE_PHOSPHATASE_ACTIVATOR_ACTIVITY
protein tyrosine phosphatase activator activity
Exact source: GO:0008160
